Cell type: Npcs, Brain
Species: Mus musculus
Database: singleCellBase
Papers: Single-cell isoform RNA sequencing characterizes isoforms in thousands of cerebellar cells
Tissue: Brain

Markers, PMID 30320766 (2):
Ccnd2, Tfap2b
